MK-0893
Homo sapiens, Probes & Drugs

Targets (11):
- ADCYAP1R1 (ADCYAP receptor type I): antagonist; biochemical pActivity 5.04
- CYP2C9 (cytochrome P450 family 2 subfamily C member 9): biochemical pActivity 4.85
- CYP3A4 (cytochrome P450 family 3 subfamily A member 4): biochemical pActivity 4.22
- GIPR (gastric inhibitory polypeptide receptor): antagonist; biochemical pActivity 5.99; cellular pActivity 5.99
- VIPR2 (vasoactive intestinal peptide receptor 2): cellular pActivity 4.89
- CYP2C8 (cytochrome P450 family 2 subfamily C member 8): biochemical pActivity 5.57
- CYP2B6 (cytochrome P450 family 2 subfamily B member 6): biochemical pActivity 4.64
- CYP1A2 (cytochrome P450 family 1 subfamily A member 2): biochemical pActivity 4.04
- VIPR1 (vasoactive intestinal peptide receptor 1): cellular pActivity 4.94
- DUSP2 (dual specificity phosphatase 2): cellular pActivity 5.04
- GCGR (glucagon receptor): cellular pActivity 6.98
